Organism: Homo sapiens
Source: Harmonizome dataset CCLE Cell Line Proteomics
Set type: cell line
Association: gene-cell line associations by differential expression of genes across cell lines
Measurement: protein expression by mass spectrometry

Genes (335):
ID3, SNAP47, SARAF, PXMP4, DAZAP2, LOXL3, SUSD5, HDDC3, H1-0, TBL2, PANK3, PRMT9, VAV1, MAP7D2, FYN, POSTN, CFAP418, CSN1S1, STARD9, CSNK1A1, FLRT3, ELOF1, RIDA, ERCC5, FABP5,
SMC1B, SMIM7, PCOLCE, TCTN3, LTB4R2, CYB561, NDUFA8, MAN2C1, MIPOL1, ACAD11, CRYBG1, DSTYK, SEC11C, PACSIN1, TMEM238, INO80C, ADRM1, PML, PURG, KRT7, GNB1, PAPSS2, SDC4, GLYR1, HSPA8,
CTDSP1, LYZ, RXRG, IGF2BP1, SUMF2, DIPK2A, DNM2, SNRPA, EOGT, GOLGA5, DCAF8L2, PPM1B, MRPL24, EIF2B4, ATRN, VPS26C, MINDY2, TBC1D7, GOLIM4, ANK2, LGALS9C, CARD11, AKIRIN2, UBTD1, UBR5,
SEPSECS, ARHGAP18, ZFR, PIAS1, MTX1, ALDH3B1, MGAM, GAK, PIF1, SFI1, TASP1, PNKP, YTHDC1, KDM5A, MAZ, CNPY2, DOCK4, SLFN11, NIBAN2, HPCAL4, JAGN1, ZNF597, PYURF, PACSIN2, PDHB,
SKIL, KBTBD4, PDLIM1, NOMO2, DCLK1, RPS15, KMT2E, PRXL2A, GSS, MISO1, SLC25A13, MRPL54, DNPH1, BTD, RRBP1, RAB6C, ACTL6A, PYGO2, COX6C, TUBA1B, GALNT14, RAB28, UBA3, TSFM, NRIP1,
TAX1BP1, SPTAN1, HP1BP3, APOO, SPIN2B, TUSC1, CHD9, ISCA1, PGAM5, ACSF2, DPF3, RERE, GLCE, ADAT3, SKIC3, ACSL5, CERS2, L3MBTL2, ADGRG6, TASOR, CBX3, ACSL4, ORC3, DHRS11, PPP1R11,
PRELID3B, IFT52, GNG5, SF3B3, URB2, SPRY1, NNT, CLN3, BAX, OSBPL6, G6PD, LRP1B, CUX1, VGLL4, KLC1, SAMSN1, XPNPEP1, NUP54, NUFIP1, GSDME, HMGA1, C2orf76, GOT1, MICALL1, SLIT1,
RPS4Y1, CLGN, BHMT, CALML3, PRPS1, PTER, CAVIN3, CCDC6, COX20, MRPL48, SEC61B, CTNNBIP1, GCC1, CD2AP, PRMT5, MTA1, SURF4, SIGMAR1, THUMPD2, USP20, FAM234A, TMA16, MRPS6, PRDM15, SCAMP4,
FST, SYF2, VCL, ERH, IFT46, NIP7, AGA, DCTN3, PPP1R3D, HLA-C, MBD2, B3GNT2, WEE1, PRKDC, P2RX4, ALB, BSG, YAE1, PYM1, RPSA, CRLF3, CHD3, EDF1, ODF1, TMEM205,
PLCB3, HERPUD1, SALL1, PPP4R3A, FZR1, FLNB, FDX1, LTBP1, HECA, NSFL1C, TIMMDC1, AKR1D1, HSP90AA1, DNAAF5, SRSF6, AUP1, SEMA3B, KPNA6, TCEAL4, ACTR1A, CDH3, RHBDD1, UBE2D2, RAP1B, MMGT1,
POFUT1, N4BP2, ZMYM1, ANKRD30A, PBRM1, PPP3R2, VPS28, BCL2L2, RPL35A, TUBA3C, CDC23, WBP11, ALPL, ARRB1, PTDSS1, NOC3L, TREX1, NCKAP1L, GRAMD1B, FAM110A, BIN2, F2, ASPSCR1, SPIRE1, PTPRM,
SEC31A, BLM, MUC1, LACTB2, SLC7A1, FAM8A1, MED1, HK1, ATP5IF1, SKIC8, DBNL, EPS8L1, SERPINB6, ETFDH, TCAF1, GNAO1, KPTN, SYNGR1, LAMA3, CSTF2T, CTSB, CNOT8, GNPAT, KRT73, SERINC5,
ACACA, CEP41, RPL13A, CAB39, PRR12, TDP1, POC5, PLCD1, ZBED1, EFCAB14, TUBB6, BLTP3A, C1RL, RPL35, BRD9, TPR, TBC1D15, MARCHF5, RPL34, PPM1E, ITIH4, ALDH7A1, PCDH7, PPM1L, HBS1L,
FOLR1, CWF19L1, YWHAE, LSG1, GMPPA, GUSB, GATA2, BCL2L11, OTUD7B, RNASEL

Gene set: HEC6_ENDOMETRIUM
Uterine Adenosquamous Carcinoma cell line (Cancer Cell Line Encyclopedia)
Link: https://depmap.org/portal/cell_line/HEC6_ENDOMETRIUM
